# cellular protein catabolic process (GO:0044257)

Organism: Drosophila melanogaster
Source: FlyEnrichr library GO Biological Process 2018
Set type: genes annotated to a Gene Ontology biological process

Genes (16):
- CG6337 (uncharacterized protein)
- CtsB (Cathepsin B)
- CG31821 (uncharacterized protein)
- Swim (Secreted Wg-interacting molecule)
- CG11498 (uncharacterized protein)
- CG12163
- CtsL4 (Cathepsin L4)
- Kpc1 (Kip1 ubiquitination-promoting complex subunit 1)
- Ide (Insulin degrading metalloproteinase)
- CtsK2 (Cathepsin K2)
- CtsL3 (Cathepsin L3)
- CG4572 (uncharacterized protein)
- Fbxl7 (F-box and leucine-rich repeat protein 7)
- CtsL2 (Cathepsin L2)
- CtsL1 (Cathepsin L1)
- CtsK1 (Cathepsin K1)
